Nonsyndromic Oculocutaneous Albinism
Homo sapiens, Rat Genome Database disease ontology annotations

Identifier: DOID:9003119
Parent terms: is a oculocutaneous albinism
Child terms with annotated genes: oculocutaneous albinism type II (3); oculocutaneous albinism type III (1); oculocutaneous albinism type IV (2); oculocutaneous albinism type VII (2); oculocutaneous albinism type VI (1); Oculocutaneous Albinism Type VIII (1); Oculocutaneous Albinism Type I, Temperature-Sensitive (2)
Evidence codes: IAGP association of genotype and phenotype

Genes annotated directly (3):
- TYRP1 (tyrosinase related protein 1): IAGP from ClinVar
- OCA2 (OCA2 melanosomal transmembrane protein): IAGP from ClinVar; IAGP from ClinVar PMID:10649493; IAGP from ClinVar PMID:10671067; 4 more
- TYR (tyrosinase): IAGP from ClinVar; IAGP from ClinVar PMID:13680365; IAGP from ClinVar PMID:15937636; 3 more

Further genes annotated to more specific terms (8):
DCT, LRMDA, MC1R, MITF, SLC24A5, SLC45A2, WDR45, ZDHHC15
